intellectual developmental disorder, autosomal recessive 78
Homo sapiens, GenCC gene-disease validity submissions

Identifier: MONDO:0859373

Genes (1):
- WDR11 (WD repeat domain 11): limited (autosomal recessive, Ambry Genetics); strong (autosomal recessive, Labcorp Genetics (formerly Invitae)) PMID:34413497; strong (autosomal recessive, G2P) PMID:34413497; strong (autosomal recessive, PanelApp Australia) PMID:34413497
